Organism: Mus musculus
Source: miEAA, GO Annotations indirect mature

microRNAs (2):
mmu-miR-194-5p, mmu-miR-741-3p

microRNA set: tryptophan catabolic process to acetyl-CoA (GO:0019442)
